contractile fiber (GO:0043292)
Caenorhabditis elegans, WormEnrichr library GO Cellular Component 2018

Set type: genes annotated to a Gene Ontology cellular component

Genes (14):
cpn-3, D2092.4, daf-41, gst-4, let-502, nmy-1, pat-10, src-1, tmd-2, tni-3, tpi-1, twf-2, unc-78, unc-94
